Organism: Homo sapiens
Source: ChEA3 tissue library, colon
Content: genes co-expressed with the factor in samples of this tissue

Co-expressed genes (300):
SLC37A1, COX5B, FUT6, TMC4, SIPA1L3, CRYL1, BCAS1, SCAMP2, CASZ1, FCGRT, PRSS8, B3GNT6, CLTB, CHCHD10, ASL, SNORC, KLF5, DHRS11, ITM2C, FAM3D, SGSM3, FUT2, ZNRF2, TRIM3, TUSC1,
PDLIM1, SLC35C1, MAP1LC3A, SMAP1, FUT3, RAB32, TMEM238, PGCKA1, CA12, SEMA6A, NGEF, SQOR, WWP2, NHSL1, MMP28, GUCD1, ZBTB7C, PRR15L, CBLC, TRIM14, FA2H, SSH3, UQCR11, RFFL, SIDT1,
ANKS4B, CPTP, H2AJ, TTC39A, STXBP2, GATA6, DNAJB2, MED16, ANO7, DTX2, NR3C2, CKMT1B, B3GNT3, IL10RB, NDUFA10, CTDP1, TMEM164, GPR15LG, COG1, MOGAT2, TJP3, TMEM171, MAPK7, PIP5K1B, IL17RE,
DHRS4, CREB3L1, PIK3R2, CHMP6, ZBTB7B, MARCHF3, MRPL12, ZNF706, KGD4, AC009014.3, TNFRSF1A, ATOH1, TAOK3, RILP, ADTRP, LRRC26, TTC38, CCL28, PLEKHA7, TMEM125, CRB3, FAM162A, STARD5, PRSS3, ATP6V0D1,
GOLGA2, ENTPD5, WASL, PPP1R16A, PPDPF, NEU4, TBC1D10A, TSPAN1, TNFSF13, F8A3, RABEP2, PCTP, MIEN1, CEBPG, SURF1, FHIP1B, PRR13, TMEM176A, BIN3, TAPBPL, ALDH2, TTC22, RHBDL2, BLOC1S4, SIRT7,
OGDH, STYK1, TSPO, TMEM176B, REEP4, ETHE1, CXCL14, NXPE1, GPR39, CYTH1, INAVA, PLPP6, CST3, AC104532.2, CES2, CDC50B, SUCLG1, GPR35, GNG5, ARHGEF5, TRPT1, C9orf152, ENTPD8, CDK2AP2, PET100,
ARHGEF18, TMEM134, VDR, PARP3, CPT2, MARK2, ABHD11, PRXL2B, TMPRSS4, NXPE4, TMEM98, MINDY1, B3GNT8, CCL15-CCL14, OSBPL7, BAK1, CRACR2A, CEACAM1, ZFAND2B, CNPPD1, P2RY2, CC2D1A, SLC35A4, CNKSR1, ABHD14B,
ARF3, YIPF2, SLC51B, DBNDD2, SPHK2, CAPZB, ST6GALNAC6, ZNF672, BICDL2, GAL3ST2, C8orf82, RPH3AL, JOSD2, CES3, PWWP2B, SERINC2, DHRS4L2, CDK9, PHF11, PROM2, TRAPPC14, RNF5, ARAF, TOR2A, NDUFB10,
ACHE, CLDN3, RAB11B, COX6B1, CARINH, RBM47, LGALS3, DENND2D, COMMD7, TMCO4, C6orf136, AUP1, C1orf210, AIFM3, NDUFS7, HECTD3, CARD19, GCNT3, SPSB3, TRIP4, ANKRD54, ZNF606, RAB27A, HNF1B, POLD4,
SH3BGRL3, IQSEC2, PIP4K2C, NDUFS2, LYPLA2, C11orf86, FBXO46, SLC39A11, PEX11B, AC004987.10, BCL2L14, PEX16, ERBB3, ATP5IF1, ATP5MC1, LSM7, ALAD, SLC45A3, ZDHHC12, TSTD1, PYCARD, ISOC2, TP53I13, PRR15, NDFIP1,
KLC4, ACOT8, RAB2A, SLC16A5, TMEM127, GORASP1, TRABD, NEURL1, GPR160, CD63, TTLL6, SELENBP1, RP11-80H5.5, SPIB, ACO2, AOC1, KRTCAP3, RABGGTA, RNLS, SOWAHB, NELFE, UBALD2, MIR1199, PSMB8, JUP,
TAPBP, AJM1, GRB2, GRN, PFN1, RASD2, NOL7, GLOD5, TMEM72, RP11-347C12.1, GSS, RP11-255H23.2, PPP1R11, TOLLIP, COPE, FKBP1B, PIGO, RETREG1, PPP1R7, DOK4, SPATA2L, CALML4, RP11-77K12.1, PIN1, OSBPL2

Transcription factor: ZBTB7A (zinc finger and BTB domain containing 7A)
